PD178839
Homo sapiens, Probes & Drugs

Targets (11):
- ADRA1A (adrenoceptor alpha 1A): biochemical pActivity 7.16
- ADRA1B (adrenoceptor alpha 1B): biochemical pActivity 7.16
- ADRA1D (adrenoceptor alpha 1D): biochemical pActivity 7.16
- DRD2 (dopamine receptor D2): biochemical pActivity 6.84
- HTR1A (5-hydroxytryptamine receptor 1A): biochemical pActivity 8.04
- HTR1B (5-hydroxytryptamine receptor 1B): biochemical pActivity 7.86
- HTR1D (5-hydroxytryptamine receptor 1D): biochemical pActivity 7.37
- HTR1F (5-hydroxytryptamine receptor 1F): biochemical pActivity 7.37
- HTR2A (5-hydroxytryptamine receptor 2A): biochemical pActivity 6.11
- HTR2B (5-hydroxytryptamine receptor 2B): biochemical pActivity 6.11
- HTR2C (5-hydroxytryptamine receptor 2C): biochemical pActivity 6.11
